Organism: Homo sapiens
Source: miEAA, NPInter mature

microRNAs (1):
hsa-miR-340-5p

microRNA set: NONHSAG013705
